Brca1 (breast cancer 1, early onset)
Mus musculus, TransmiR v3, ChIP-seq

Level 1: binding at a predicted promoter (2):
mmu-mir-101c, mmu-mir-6236
